Organism: Homo sapiens
Source: Harmonizome dataset GO Molecular Function Annotations
Set type: molecular function
Association: gene-molecular function associations from curated gene annotations
Measurement: association by literature curation

Genes (7):
- RPS6KA1 (ribosomal protein S6 kinase A1)
- RPS6KA2 (ribosomal protein S6 kinase A2)
- RPS6KA3 (ribosomal protein S6 kinase A3)
- RPS6KA4 (ribosomal protein S6 kinase A4)
- RPS6KA6 (ribosomal protein S6 kinase A6)
- RPS6KB1 (ribosomal protein S6 kinase B1)
- RPS6KB2 (ribosomal protein S6 kinase B2)

Gene list: ribosomal protein s6 kinase activity
Catalysis of the reaction: ribosomal protein S6 + ATP = ribosomal protein S6 phosphate + ATP. (Gene Ontology, GO_0004711)
Link: http://amigo.geneontology.org/amigo/term/GO:0004711
